Organism: Danio rerio
Source: Alliance of Genome Resources disease annotations
Evidence codes: IEA electronic annotation

Associated genes (1):
- mbtps2 (membrane-bound transcription factor peptidase, site 2): implicated via orthology, IEA based on MBTPS2 (Hsa)

Disease: osteogenesis imperfecta type 19
An osteogenesis imperfecta characterized by prenatal fractures and generalized osteopenia, with severe short stature in adulthood, variable scoliosis and pectal deformity, and marked anterior angulation of the tibia that has material basis in hemizygous mutation in MBTPS2 on chromosome Xp22.12.
Identifier: DOID:0111847
Synonyms: OI19; osteogenesis imperfecta type XIX
Parent terms: is a X-linked recessive disease; is a osteogenesis imperfecta
